# GOCC_DENSE_CORE_GRANULE_LUMEN

Organism: Mus musculus
Source: MSigDB 2026.2.Mm, GO cellular component

dense core granule lumen

Members (9):
Adcyap1, Cck, Hcrt, Vps13a, Igf1, Ghrl, Crh, Pdyn, Penk

Exact source: GO:0098898
